Organism: Homo sapiens
Source: ScType database
Tissue: Muscle

Expressed markers (15):
- AL118508.1
- ANO2 (anoctamin 2)
- AP001597.1
- C1QTNF9 (C1q and TNF related 9)
- CA4 (carbonic anhydrase 4)
- CD300LG (CD300 molecule like family member g)
- GFRAL (GDNF family receptor alpha like)
- GRIN2A (glutamate ionotropic receptor NMDA type subunit 2A)
- MADCAM1 (mucosal vascular addressin cell adhesion molecule 1)
- MIR4454 (microRNA 4454)
- NOS3 (nitric oxide synthase 3)
- PRSS51 (serine protease 51)
- RP11-206M11.7
- RP11-327L3.3
- SLC5A4 (solute carrier family 5 member 4)

Cell type: Vascular endothelial cells, Muscle
